Set: 15843827-TableS9
Species: Homo sapiens
Database: Harmonizome dataset GeneSigDB Published Gene Signatures
Study: PMID:15843827
Link: http://genesigdb.org/genesigdb/signaturedetail.jsp?signatureId=15843827-TableS9
Set type: PubMedID
Association: gene-PubMedID associations by PubMedID of publication reporting gene signature
Measurement: association by data aggregation

Genes (42):
- ARPC2 (actin related protein 2/3 complex subunit 2)
- ELMO1 (engulfment and cell motility 1)
- PIK3R1 (phosphoinositide-3-kinase regulatory subunit 1)
- TMEM94 (transmembrane protein 94)
- MOB4 (MOB family member 4, phocein)
- CUL3 (cullin 3)
- AP1S2 (adaptor related protein complex 1 subunit sigma 2)
- EXOSC9 (exosome component 9)
- ECHDC1 (ethylmalonyl-CoA decarboxylase 1)
- PPP1R7 (protein phosphatase 1 regulatory subunit 7)
- DCBLD1 (discoidin, CUB and LCCL domain containing 1)
- SGO2 (shugoshin 2)
- SMAD1 (SMAD family member 1)
- LGALS1 (galectin 1)
- CAB39 (calcium binding protein 39)
- PIKFYVE (phosphoinositide kinase, FYVE-type zinc finger containing)
- NDUFS1 (NADH:ubiquinone oxidoreductase core subunit S1)
- NTAN1 (N-terminal asparagine amidase)
- RPS4X (ribosomal protein S4 X-linked)
- MAPK8 (mitogen-activated protein kinase 8)
- C1D (C1D nuclear receptor corepressor)
- RECQL (RecQ like helicase)
- EVI2B (ecotropic viral integration site 2B)
- POMP (proteasome maturation protein)
- NXT2 (nuclear transport factor 2 like export factor 2)
- CCNA2 (cyclin A2)
- ENTPD6 (ectonucleoside triphosphate diphosphohydrolase 6)
- PIR (pirin)
- CLEC2D (C-type lectin domain family 2 member D)
- EIF4E2 (eukaryotic translation initiation factor 4E family member 2)
- IDH1 (isocitrate dehydrogenase (NADP(+)) 1)
- NDUFA10 (NADH:ubiquinone oxidoreductase subunit A10)
- MACIR (macrophage immunometabolism regulator)
- SERPINB1 (serpin family B member 1)
- ITGA5 (integrin subunit alpha 5)
- ACSL3 (acyl-CoA synthetase long chain family member 3)
- XRCC5 (X-ray repair cross complementing 5)
- ATP2C1 (ATPase secretory pathway Ca2+ transporting 1)
- RTL10 (retrotransposon Gag like 10)
- SORL1 (sortilin related receptor 1)
- CFLAR (CASP8 and FADD like apoptosis regulator)
- ENG (endoglin)
